# MELOXICAM SODIUM

Organism: Homo sapiens
Source: Probes & Drugs

Targets (9):
- CHRM1 (cholinergic receptor muscarinic 1): biochemical pActivity 4.5
- CYP1A2 (cytochrome P450 family 1 subfamily A member 2): biochemical pActivity 4.5
- CYP2C9 (cytochrome P450 family 2 subfamily C member 9): biochemical pActivity 4.5
- CYP2D6 (cytochrome P450 family 2 subfamily D member 6 (gene/pseudogene)): biochemical pActivity 4.5
- CYP3A4 (cytochrome P450 family 3 subfamily A member 4): biochemical pActivity 4.9
- LMNA (lamin A/C): biochemical pActivity 5.2
- PKM (pyruvate kinase M1/2): biochemical pActivity 7.5
- PMP22 (peripheral myelin protein 22): biochemical pActivity 4.22
- THPO (thrombopoietin): biochemical pActivity 5.4
